Organism: Homo sapiens
Source: Harmonizome dataset DepMap CRISPR Gene Dependency
Set type: cell line
Association: gene-cell line associations by sensitivity of cell line to gene knockdown
Measurement: relative cell proliferation

Genes (882):
GREB1L, MSX2, CASQ1, FAM131B, SPATA3, WDCP, B3GNT7, TMBIM6, SLC25A47, RNF24, C1QL1, OAF, RLF, SLC9A8, SULF2, FHDC1, SCN4B, ESR2, ITGB1BP2, WSB1, CAMK2N1, TMT1B, ARHGAP22, WDR37, C1orf50,
NTSR1, ANKAR, PARP3, SNX10, KATNA1, SMCO4, ISOC1, TRIM71, ARL8A, HAND1, SLC67A1, MXD4, ING5, ERI1, CXorf38, INA, SPHKAP, LMNTD2, CHMP2B, CTAG2, CYP46A1, CHID1, STRBP, TMEM237, SASH1,
DUSP7, SLC25A14, CILP2, KNCN, HYCC1, ZMYM4, IL4I1, ENTPD8, NKX1-2, EXD2, RABL2B, CNOT8, C18orf54, GFPT2, HTN1, SOX13, AIF1L, ANKRD26, ARMC9, BCAT1, TNKS2, P4HA3, CNKSR1, SALL4, ZNF737,
ANKRD40, UPF3A, PLPP2, SCML4, NRG2, MPP2, PTGIS, COQ8A, SLC1A3, SPATS2L, TUBB3, STAC3, OR2AT4, IQSEC1, C1QTNF5, LRRC26, RHBDD3, ATG4B, PARD6A, GLO1, PHF10, KMT2C, CACNG4, REP15, NANOS1,
ZBED6, LZTFL1, PCDHA5, HIC2, GRIK2, VLDLR, LRRC36, IFITM5, POPDC1, EPS8L1, OR10A2, ZNF346, ARID3A, CIMIP1, SEMA4F, FOXN1, GADL1, FZD8, HSF4, PHAF1, BTNL3, BNIP3L, BCL3, EHD2, CYP19A1,
LYSMD4, PLEKHG2, IRF7, ABAT, CACNA1A, KIF1A, TMEM95, OR2M2, KLHL18, ZNF45, KCNJ13, ZNF140, MYCN, GNRH1, LRFN3, SQLE, CCIN, TPM3, JDP2, TPSD1, STK10, ABHD18, SLC38A1, IQCF5, ALLC,
OR2AG1, SERPINB6, OR4C12, SLC17A6, PLPPR2, EDAR, CIRBP, PLEKHO1, LRAT, ATAD3C, TFAP2C, NPBWR2, SIK3, YWHAH, CYP4F2, LDHB, KRT76, ARID3C, ALKBH6, FAAH, ADRA1D, DMRT2, ADAMTS1, CST11, METTL2B,
KCNG1, PPM1E, RREB1, C22orf23, GP9, FOXL2NB, FARP1, TPM4, RNASE8, JMJD8, ACR, THPO, B3GALNT2, C11orf87, TIPE3, HEATR9, NAPEPLD, LRRC30, FAM117A, ACE2, MBD6, RUFY1, CD4, SLC23A1, POLR3GL,
B3GALT2, ST6GALNAC1, KRTAP13-3, GRHL1, SCRN1, TMEM128, APOD, OCM, PAQR4, GOLGA1, CELF6, RASAL3, H1-10, NR6A1, SMIM1, TATDN2, TNNI2, ZNF559, ZBTB34, ATP4A, TRIM41, GCNT3, POLH, CTSH, OSGIN1,
ZNF600, TMOD4, GATD1, NUDT19, KCNE2, IQSEC3, TPSG1, ZNF276, OR6C68, ASPH, LMTK3, BLOC1S5, CYP2E1, ZFP41, TOR1AIP2, TRIM55, BRD1, FBXO17, SGCA, MINDY2, VSIG1, RDH10, ZNF281, SPHK2, ANKRD54,
AMFR, TRMT2A, SLA, PRMT3, TGFBR3, PGAP2, WDR62, ZNF263, SOHLH1, PHTF2, MBD3, ZFAT, MAP6D1, ORAI3, RCSD1, C1orf185, KLRC3, EFNA1, PLCB3, LTB4R2, DNAAF5, PTX3, PHF24, GPR149, MFSD2B,
SLC4A2, NET1, NICOL1, ATP2B4, ZNF527, LRRC2, PSMB10, SCGN, PPP1R35, MT1H, HTR3A, PSMD5, ASPG, BBS9, RHBDD2, ESRRG, SUCLG1, C8orf82, LCN8, ZNF652, FAM193B, CPN2, PLA2G3, CHST10, SMPX,
UBFD1, CYTH2, SLC25A11, CTAGE1, PHF20, NFIL3, RTL8C, KLC3, THAP4, IGSF6, RBBP9, TMEM187, ZNF566, PTPN5, IFT38, SLC16A13, SLC4A4, MYSM1, STUB1, AQP3, SLC35D1, PCSK2, TNFSF13B, BRD3, NEUROD4,
SMIM8, FABP6, SMAD3, VIT, MC1R, ANKRD65, WHAMM, MATK, GRAMD1B, CLK4, MT1A, FAM114A2, LRRC57, SLC16A3, ZNF331, DPY19L3, DENND2B, CFAP206, FLG, KRTAP19-6, EIF2AK4, JOSD2, LPXN, RETSAT, DLG1,
GP1BA, SPARCL1, CBY3, HOXA11, HFM1, XRCC1, SNCB, PTCH2, IDH3B, TMEM120B, OR13D1, RGS17, SYNE4, PPARGC1B, ADM2, VPS37D, TMBIM1, LRP6, MAMDC4, CD63, PDZK1IP1, TMEM135, SPSB3, RMC1, MUC1,
PRDM8, CUX2, ZBTB2, STON1, BGLAP, CD27, CHRNA10, GLT6D1, PTH1R, ARPC5, TIGD5, FGD2, BDKRB1, STK25, KCNK9, ZDHHC22, ASB16, EMILIN3, TKTL1, MTERF1, AP4E1, SLC10A4, RXRA, MARVELD3, FOXRED2,
WSB2, ZNF606, SERINC1, GRXCR1, EEF1D, CIMIP7, OR2B2, PRKAG1, TTC12, IL17D, LRRC8B, DCPS, MOB3C, CMTM4, KCNB1, ELAPOR2, PDE4C, WASF2, MDM4, AMER3, ZNF683, C19orf44, CCDC159, CEP164, DRD4,
NME4, ACKR5, MKI67, POPDC3, LRRC10B, CAPN9, FAABTP, LKAAEAR1, ADGRL1, NPDC1, POLDIP3, ATXN1, KDM6A, NIPA1, SMARCAD1, DSG2, ANKRD17, KRT32, OMP, ATP2A3, GMFG, OPRL1, WDR88, DDIT3, GALNT9,
TTR, ANKRA2, CDK10, LYZL4, PDX1, TEAD2, ADAMTS15, FGD1, OLFML2A, TMEM230, DIDO1, DESI2, PCNT, FAM24A, STEEP1, MSTN, ARHGAP24, ADK, ABRACL, POGZ, NRP2, ABI3BP, GLI1, LOXL4, RANGRF,
COTL1, C1orf198, SMIM5, UNG, PUS3, WRNIP1, TTC14, RBBP8NL, RAMP1, ZNF236, PRKCSH, INF2, OXTR, CST7, RNF217, TTC3, CD22, SLC22A6, CDR2L, PRADC1, TUT4, HMGN3, LGALS1, THAP12, WDR54,
EBLN1, PLA2G1B, ZNF202, PML, OR5W2, LCE1D, ARL6, A2ML1, COX6B2, SLC7A10, DUOXA1, SLC44A5, SLC46A2, ALDH1A3, INKA1, CRIP3, CHAMP1, PGBD4, SLC35D2, TCHHL1, HOXA6, ANKRD29, KBTBD11, SCRG1, ZBTB44,
HESX1, SLC17A9, RCCD1, PRSS23, DGKI, ZNF704, PAQR6, PIH1D1, MEFV, ABHD16A, HHATL, TNNC2, FREY1, CIPC, OR2H2, PCDHB5, USH1G, NR2C2, NCLN, TBC1D9B, ZNF84, USP46, FAM47C, ARL10, ANKRD35,
ZG16, BST2, CREG1, NRARP, BLOC1S3, HBEGF, PGLS, TCF20, LGSN, CCDC184, PCDHB7, CCL5, SNX1, NTN5, KCNAB3, CNGA3, BNIPL, AGAP3, ACAN, DDX19A, APPL2, GDE1, HSBP1, TUSC2, RARA,
EML1, DHX34, TXK, RBMXL2, SPEG, SAFB, XCL1, SLC35E2B, TRIM56, B3GAT2, BRAP, BMP3, LANCL1, CD302, TBC1D10A, FLT4, FSTL5, MZT2B, FEZ2, RNF220, NPAP1, CCDC149, HOXC9, SLC26A1, KRTAP17-1,
EPOR, AASDH, PPM1D, MYO9B, FBXO28, MMD2, UNC119, GLI4, OR3A1, ZZEF1, FAM110C, ASCL4, NLN, FBXO11, CACNB3, LARP1, DHRS13, GABARAPL1, ARID3B, GTPBP1, DENND5A, ZFP3, KDM5B, MAF1, NCOA6,
KCNQ5, PTOV1, KDM1A, USP42, MAPK8IP3, SLC6A7, AGRP, GPR151, BBLN, PPY, MACC1, REC8, TRPT1, GPX8, CADPS, OTUD7B, SNX19, TOMM40L, CFDP1, SPATA16, CXCL3, SH2D3C, DYRK1A, SST, CHRNA2,
ARID1A, CAAP1, TTC36, CCDC182, TBX19, WDR86, GHRL, ZNF730, ATP1B3, TAS2R10, CTNNA2, LMTK1, PKLR, PTCRA, PIERCE1, CIMAP1A, OR1F1, ASXL3, UBXN7, GSTO1, BAG5, SQSTM1, RHOJ, NUFIP2, SPAG9,
DBNDD1, EXOC4, LMAN1L, PTF1A, MYO16, ARMC6, DIAPH3, CYP27B1, XPNPEP1, TEP1, IRGM, ST3GAL1, DNAH6, PANK3, ARF6, KRT83, SETD1B, CYB561, MEA1, ZNF446, QPCT, FZD1, PRKCG, CDCA7, NDUFA3,
TBC1D8B, STK24, TRIP13, MINPP1, PRCD, SPATA20, GPHN, CDKL2, KIAA0586, SNX29, GNGT1, ESD, TIGD6, MYL12A, TTC22, CBLL1, ALKBH7, DOCK2, WEE2, TSSK6, ACBD6, STAT2, HELLS, STX7, ZZZ3,
EML3, CATSPERQ, NFKBIE, SETD5, YWHAG, SULT2A1, PHYHIP, ZDHHC19, SLC10A2, MTMR4, EIF4E2, MMRN2, MAPRE1, PSPN, ATP13A1, PRKCI, ZDHHC9, TAGAP, KCNK5, IL3, DPP7, OSTM1, NLRP7, SLF2, AHNAK2,
PTH2R, CANX, NOXA1, HES6, TBC1D22B, ENKD1, DNM1, SLC22A16, TSC1, GNRHR, MBD3L1, CTHRC1, TMEM63C, NFE2L2, GALK2, THAP9, GJA10, TDRD6, VAPA, GPR137, PIKFYVE, PACS1, GSTM4, XRRA1, AMBN,
GXYLT2, NKX3-2, SHD, SLC45A2, ZNF684, IFIT5, OR2J2, IFI44, OR10H1, BLM, ZNF213, PDE1B, LCMT2, TMEM25, LORICRIN, PAQR9, DACT3, CCDC39, TMEM40, CACNB1, RHAG, BORCS8, KIF24, PARD6B, PTPN21,
LSAMP, OASL, SLC16A14, ZFYVE1, LCE2D, OR51B6, IER3IP1, METTL23, ZSCAN32, ST6GALNAC5, PDE6G, OR52N5, ZNF266, HNRNPAB, CACNA1G, KCNQ2, KDM3B, PTGIR, NCOR2, ELL3, BACE1, VWA5B2, MRGPRD, SPAG1, NINJ2,
FDFT1, C17orf75, PLXDC1, SHB, NECTIN3, PLLP, HOMER3, KLHL27, WFDC13, SH2B1, KCTD2, AMIGO2, SNX2, GNG12, DPCD, BORCS6, LCT, IFT56, HNRNPDL, CNOT6, DPEP2, STK3, ACY1, DYRK2, MOB1B,
TSPAN31, HPSE2, PAN3, LENG1, USP27X, DERL3, MAPK14, LIMK1, RGSL1, KCNS2, LIN7C, GOLGA4, MSS51, GCDH, RAB34, POPDC2, RASSF7, CRYGD, PLAC9, STAT4, ABCB8, NSUN7, LHX6, PTPN20, PBX4,
ZNHIT1, ALKBH4, TRIM61, CCDC69, PIM1, DZIP1L, CCDC125

Set: JEG3
Link: https://depmap.org/portal/cell_line/ACH-001530
